Organism: Homo sapiens
Source: Harmonizome dataset GAD High Level Gene-Disease Associations
Set type: disease
Association: gene-disease associations curated from genetic association studies
Measurement: genetic association by data aggregation from genome-wide association and other genetic association studies

Genes (1561):
SLC6A4, COMT, DRD4, HTR2A, BDNF, SLC6A3, DRD2, MAOA, APOE, DRD3, TPH1, HTR1A, NRG1, DTNBP1, TPH2, HTR1B, HTR2C, SLC6A2, DAOA, MTHFR, DISC1, DBH, DRD1, TH, RGS4,
ADRA2A, SNAP25, DRD5, CNR1, CHRNA7, KCNN3, ACE, NOTCH4, CYP2D6, TNF, RELN, GNB3, ESR1, GRIN2B, HTR6, AKT1, CLOCK, NOS1, DAO, HTR3A, GRM3, CCKAR, NTRK2, MAPT, GSK3B,
CCK, IL1B, CHRNA4, GRIN1, GABRA5, NR3C1, HTR1D, MAOB, CRHR1, GRM7, GABRA1, HTR3B, ADORA2A, GABRB3, GAD1, PRODH, OXTR, DDC, IL10, PLA2G4A, GRIK3, HLA-DRB1, GABRA3, HLA-DQB1, SOD2,
CDH13, CYP1A2, NPY, GRIN2A, CACNA1C, CNTNAP2, GABRB2, TLR4, SLC1A1, ABCB1, XBP1, NTF3, TP53, GDNF, SLC25A12, AR, P2RX7, HTR4, GABRG3, ANK3, NR4A2, GAD2, NRXN1, MED12, ZDHHC8,
ADRB2, IL6, FKBP5, OPRM1, TAAR6, CCKBR, CRHR2, FZD3, TCF4, GABRA6, PDLIM5, PON1, HTR5A, HTR7, IL1RN, AVPR1A, NR1D1, PPP3CC, ADRA2C, RGS2, HOXA1, FOXP2, CHRM2, CYP2C19, GRIK2,
EN2, CREB1, OXT, MAD1L1, CRH, PER3, PER1, CCL2, PPP1R1B, NTRK3, ERBB4, ESR2, SLC18A1, NRCAM, GRIA4, BMAL1, SYN3, MET, NOS3, ADRA1A, GABRG2, GRM8, DGKH, ADCYAP1, PLXNA2,
GHRL, GSTM1, RTN4, PPARG, SLC6A1, MECP2, AGT, EGF, S100B, ADRB1, PDE4B, GABBR1, HLA-A, HTR1E, UBE3A, CTLA4, GABRB1, CNTF, TFAP2B, GABRP, RORA, PRNP, PIP4K2A, PNMT, NCAM1,
FHIT, GRIK4, PSEN1, NRG3, GRM5, LEP, CHRNB2, NDUFV2, CSNK1E, DRP2, GRIA2, GRIA1, MC4R, SMARCAD1, PCLO, FEZ1, FYN, CNP, ASTN2, NLGN3, RGS5, CRHBP, NLGN1, YWHAH, LRP8,
HLA-DQA1, GLO1, GABRR2, AUTS2, ADORA1, RBFOX1, SIGMAR1, GPR50, AGRP, NTSR1, SHMT1, NPAS2, GABRG1, GRIK1, PLA2G1B, DBP, FXYD6, GRM4, GRM2, TSNAX, SP4, DPYSL2, PTGS2, PNOC, PER2,
CRY2, TIMELESS, GABRA2, LEPR, WFS1, HCRTR1, ADCYAP1R1, NSF, TACR1, GPX1, SLC1A2, SLC1A3, AVPR1B, SLC18A2, SHANK3, HLA-B, GPC6, FMR1, ITGB3, CHRNA5, CHRNA2, IGF2, EGR3, IMMP2L, CHI3L1,
IL1A, RASGRP1, GABRR1, HTR1F, TAC1, DGCR2, PAWR, SYNE1, ABCG1, NEUROG1, GRK3, APOB, NGFR, CHRFAM7A, ACSM1, FADS2, SLITRK1, TSN, CHRM5, LAMP3, DLG1, DLG4, ADRA1B, GRIK5, TDO2,
VLDLR, ITIH1, SYNGR1, AVP, GRIN2D, RTN4R, BMAL2, ROBO2, SSTR5, GABRA4, DOCK3, OPRD1, SERPINE1, GAL, JRKL, IMPA2, HTT, SLC6A9, AGTR1, MYT1L, SRR, ERBB3, PTEN, NFIL3, POMC,
ACHE, PTPRU, PIK3C3, PRSS16, DPP10, SNCA, CNTN6, GSTT1, CYP2C9, TRPC7, AANAT, NTS, PDE4D, MTR, FAAH, ITGA4, ABAT, NPY2R, PLA2G7, MAP1B, WNT2, UFD1, CNR2, NDEL1, PYY,
ADCY9, HES1, WWOX, ACTN2, ALDH3A1, ATXN8OS, PAH, HMBS, ATP10A, PENK, DLX1, INPP1, NDE1, NRP1, MC3R, ALDH5A1, IL3RA, PCM1, WNT7A, CDH10, CYP1A1, QDPR, HSPA1B, HSPA1L, LAPTM4A,
SYN2, OPRK1, CSF2RB, CSF2RA, PTPRZ1, GABRQ, GABRE, GRIA3, MME, MC5R, CHRM1, NPAS3, MLC1, APOL1, NOS2, TRPM2, ARRB2, CDC25B, GSTP1, PDE10A, SLC19A1, SHBG, NTNG1, LPL, VIPR1,
ICAM1, NRGN, TSC2, ST8SIA2, VEGFA, NET1, TENM4, RXRB, CHRNB3, GSTT2, GRPR, SPR, SDK2, GRP, NRXN3, GALR1, GNAS, NAPG, PRORP, ANKK1, CHL1, CRP, SREBF2, NQO1, PRLR,
ATF4, ATF2, HCRTR2, VRK2, SNAP29, FABP3, NPY5R, MED15, OLIG2, PRL, DCDC2, NF1, ATXN1, PKP1, LMAN2L, PDYN, HOMER2, NXPH1, ADA, PLCG1, CLU, TRH, PVT1, GCLM, NR3C2,
CRY1, ATP6V1B2, UCP2, DNMT3B, MTHFD1, PTPRG, DMPK, VIP, GHSR, ACP1, PRKCA, L1CAM, TSPO, LTA, CNTN5, GRID1, SLC1A4, ARVCF, MCHR1, CHMP1B, ITGA1, ITGAE, CAMKK2, SRD5A1, TAP2,
SLC17A6, SLC17A7, SLC17A1, SLC17A3, STS, LIF, ADRA2B, SYP, PDE11A, PLA2G6, MAP1A, LMX1B, ADAM19, SHANK2, LAMB4, ADSS2, MEIS2, PLA2G2A, CLMP, CPLX2, NOTCH2, NOTCH3, PGPEP1, GPC1, MOBP,
CALY, MOG, PLCD1, HSD11B1, NLGN4X, GLUL, DLX2, RETN, DMRT2, FGF1, TF, CYP3A5, CLYBL, ITGA11, MSRA, CHRNA6, CHRNA1, CHRNA3, CHRNA9, LINC00315, MDGA1, IGF1, SST, NPY1R, EGR2,
LIN7C, CLSPN, IL19, ISL1, VWA8, SORCS2, SERPINA6, RPS24, PREP, ALDH3B1, TNFRSF21, CDH12, SLC6A13, RPL5, TLL2, EMX2, MFHAS1, HSPA1A, COL21A1, S100A10, TNXB, HCRT, ARNT2, PLCG2, CTNNA2,
MAN2A2, RGS10, PLAA, RFX4, APP, IGFBP3, BRD1, KCNK2, SULF2, SPTBN1, FOXP1, APOD, APBA2, NGF, NEK4, HP, DOC2A, GABRD, PLA2G4D, RORB, CYP19A1, PRKG1, KMO, MAPK14, TFIP11,
ABCA13, POU3F2, TIMP3, HLA-C, FADS1, NR2E1, DLG2, PAFAH1B1, CHRM3, MMP9, GSK3A, FGF10, APOL4, APOL2, CHAT, ALDH2, CETP, CD83, SLC8A1, KCNH2, IL10RA, GRIP1, ANPEP, NRG2, DBI,
PITX3, RCN1, TRAF3, NPR3, GPR78, CYP17A1, MAP3K5, ST8SIA4, PITRM1, EPHB1, MC2R, CHRNA10, RXRG, ABCA1, SCN8A, ITIH4, CHRNB1, CHRNB4, GRN, ATP1A3, GALR3, NPTX2, NMU, GRIN2C, CYP26A1,
NOVA1, DIO2, IL2RB, MMP24, FN1, RHD, GNAL, CRYGC, SHH, ATP8B1, CRIPT, SAXO6, CSNK1D, SREBF1, MTA3, KCNIP4, CTDP1, ATF5, BHLHE40, BSN, CYP1B1, ASMT, H2BC11, SCAF8, ZNF184,
ZNF180, SEMA5A, TGFB1, VAMP2, YWHAZ, ATN1, NOS1AP, FABP7, FABP5, DOCK4, ADH1B, KMT2C, CHGB, MPPE1, CSMD2, CACNA1B, PAX6, UCP3, CORT, ATXN3, PKD1L2, PKD1L3, ASPM, SOX10, HES6,
QKI, BTLA, HOMER1, TXNDC5, PPARGC1A, CYP2E1, ADM, H2AC11, PPARD, AFF2, ALOX12, NPPC, BPGM, ROBO1, ROBO4, PEMT, JAG2, ADAMTS2, CDH9, UCN, SLC6A5, BTN3A2, ALK, LY86, BTN3A1,
DNM1, PLEKHG1, CAMK1, RIT2, RIT1, HRH2, LHCGR, GJA1, NTRK1, RNPEPL1, SULT4A1, HINT1, GNAI3, TLE4, SLC25A13, CLDN5, ZBTB16, PIK3CG, MAG, CYP3A4, HCN1, GLS, SUPT3H, PRKCB, IL4,
IL2, IL3, LEF1, PDE1A, PLCB4, A2M, C1QTNF7, SLC12A6, SLC12A2, IRAG1, CACNG2, SORL1, THOC1, PPM1F, PTS, GDF2, IL16, MKLN1, CST3, NT3, GPM6A, HTR3C, ABO, BHLHE41, NOSTRIN,
ASB1, MASP2, SLC1A6, STX1A, DUSP6, MYH9, GNRHR2, CYP21A2, CLDN11, BCL11A, C1GALT1, ZNF74, MEGF10, ITGA3, TRHR, CADPS2, PRKAR2A, CALM1, DLGAP2, PTPN11, PTPN14, DAG1, SRD5A2, PSMB2, TAP1,
SNAP91, ST7, MTCH2, SYT1, SYT4, SYT6, SMPD1, UNC5C, VGF, EPB41L1, PPT1, LMX1A, ADAM15, PCSK9, PCSK1, PLTP, LAMB1, LAMB2, ATP7B, GAS2L1, NLGN2, CDC42EP3, IL20, IL24, C4B,
ADCY1, XRCC1, KCNA3, KCNA1, ACACB, PLA2G2D, BCL2, ELP3, NAT2, ADGRL3, TYR, WIF1, MAGEL2, PDX1, NOTCH1, RAPGEF3, MARK1, EFCAB14, ORM1, GCHFR, LSAMP, SPAST, THRB, DCC, DCX,
CDH23, FLRT2, PDHA2, RGS7, RGS1, RGS8, RGS9, PLCD4, SMARCC1, STIP1, VSNL1, SDCCAG8, NCOA7, GUCY1B2, NSMCE3, NLGN4Y, FBN1, TMEM185A, PGR, MTX2, TYMS, CTSH, CTSO, CTSD, CTSF,
GPR65, LYN, PDGFC, FXR1, XIRP2, VWF, CDH17, NUMBL, NRP2, AGAP1, YWHAB, YWHAE, ROCK1, PLD1, PLD2, PPIG, PTHLH, AMT, GLRB, CPA1, ITGB1, RAN, SCN9A, LRP2, LRP1,
MAP6, MAP4, PLEKHF2, SERPINI1, TOM1L2, HK1, TBX1, MAPKAPK3, FSHB, MDGA2, ZNF333, ENO2, ZFP90, EGR1, EGR4, TP53I11, NFKB1, P2RX4, BAP1, GRIN3B, NFATC2, CYP26B1, PCDH12, FOS, MAGOH,
PKIA, MAPK3, MAPK1, SERPINA3, RASGRP4, PNPO, PREB, EMP2, NREP, ATP6V1E1, MAB21L1, HSD17B2, HSD17B3, HSD17B4, CBX2, ERCC4, APOC1, FASTK, MBP, CPA2, CPA5, OSM, FASN, SLC6A12, GTF3C4,
MTIF3, FXN, CAMTA1, SULT2A1, CNTNAP1, LARGE1, SLC6A11, SLC6A14, TAC3, FBP1, DVL2, DVL3, KRAS, SCT, APAF1, CAMK2A, CAMK2B, TLL1, RIMS3, KLF5, RARA, RARB, PHGDH, AMOTL1, BPI,
CYP2A6, DGCR6, GCH1, ZBED4, PTGIR, AHR, AP3M1, AP3M2, PRSS3, AQP4, ADORA3, KCNS3, TP53BP1, TNR, UBL5, SV2B, FLNA, DKK4, HDAC3, HDAC4, HDAC10, RARG, SYN1, EDN1, TUBA8,
SLC13A1, RGS16, RGS13, RGS18, RGS19, BTN2A2, PLAT, PSAP, RFX2, APC, IGFBP2, IGFBP5, DMD, EREG, WASHC4, CALCRL, OLR1, KCNK3, GNA12, LDLR, ATP6V0A1, NPPA, DACT1, INSR, TFAP2A,
RPA1, ZNF365, MACROH2A1, GRK2, BAIAP2, EDIL3, GPATCH2L, NSD1, STAB1, HS3ST2, TTYH2, HTR2B, MPZL1, CPE, PLA2G4C, PLA2G4B, SMYD3, OMG, ROR1, KPNA3, WNT2B, LIG4, NAV2, CSPG5, SCGB1A1,
FOSB, IL12B, GMDS, VAPA, CREM, PDGFRA, AGRN, TRIM26, GNPAT, NTSR2, BAG3, FZD2, FZD7, FZD9, PICK1, PTGDS, SLC27A3, TBCC, NSG2, PIK3C2A, PIK3C2G, ARMH4, TPK1, DLG3, GHR,
GH1, CHRM4, MMP3, SHMT2, CTNND2, FSTL1, KCNJ10, PUM2, CYP2J2, APOL6, APOL5, ATP6V0C, DHODH, CD8A, PPL, PTBP2, CACNA2D4, NCAM2, CGA, ABCD1, KCNH5, KCNH1, MTRR, EVC, CELSR2,
CELSR1, CYP7B1, NCKAP5, CDC25A, LHB, IFNG, GMIP, ADRA1D, GSTO1, TGM2, DNAJB6, GLRA1, PADI2, PPP1R3B, PPP1R36, ADAM22, ADAM28, MST1R, HUNK, PGM1, HOXD12, HOXD13, KCTD2, TARDBP, MMP16,
KCNK10, TSC1, DDX50, HRAS, FLNB, FLNC, HOXD11, JAM3, GALNT2, NLRP3, PSEN2, ASCL1, VIPR2, SELENBP1, SLC25A27, PSTPIP2, SNX19, NEUROD2, NEUROD1, NEUROD6, NEUROD4, NEFH, NXN, OFCC1, OTX1,
OTX2, CLASP2, IRX5, IRX1, APOA1, XPO4, GHRH, MYRIP, AMPD2, PITX1, AXIN2, RDH10, CD38, PLCE1, ADAMTS14, ADAMTS16, ALDH1A1, ALDH1A2, ALDH1A3, NCS1, TRAF1, NPR2, GRM6, HOXB1, MICB,
EN1, PFKFB3, MAP3K8, MAP3K9, FGF9, SDC2, SGCE, CNTN2, DGKI, CABIN1, PMCH, NR4A3, NR4A1, PHB1, MDFI, HIRIP3, DSCAM, SLC22A6, RXRA, ABCA7, ABCA2, EFNB2, ITIH3, STK38, CYP7A1,
CSNK2A1, GYS2, ETV3, ETV5, SP8, ATP2A2, SDK1, ATP1A2, ATP1A1, NRXN2, VCP, CPLX1, CPLX4, GALR2, UTRN, MYO1D, BCR, PGBD5, PTGS1, EIF1AY, BMP7, BMP6, CHD1, CAPS, MPO,
ADH4, ACAT1, ACAT2, CDK14, HLA-DRB3, HLA-DRB4, HLA-DRB5, IL6R, DDX27, PARD6B, MSI2, GNRHR, GNRH2, GNRH1, HIPK3, STX8, STX7, DRG1, KYNU, COPG1, SMO, ATP8B3, TCIM, TRDN, BCHE,
CIT, BACH2, MINPP1, CA10, GLRA3, GLRA2, NQO2, BET1, TGFBR2, TUB, KAT5, GMFB, CACNB3, GNAT2, B3GALT5, HAS3, IRS1, NFKBIL1, TRPV1, FGFR2, FGFR1, AVPR2, GCKR, UBE2H, NT5C2,
CRIM1, TNFAIP1, ARHGEF10, SLC39A3, RET, CAD, FBLN2, FBLN1, TGFB2, VAMP3, VAMP7, KCNMB1, PLXNB1, SIRT5, CARTPT, GYPA, SNAP23, CCT5, UBE2V2, SSTR3, SSTR2, SSTR4, OPRL1, ADH1C, ADH1A,
SLC30A4, SH3BGRL2, ASB17, CHGA, OLIG1, NUDT6, CSMD1, TCP1, NINJ2, ARHGAP35, CACNA1H, CACNA1A, DDR1, PDE7B, KCNJ3, KCNJ6, CMYA5, CALN1, UCP1, NCOR2, OSBPL6, CACNG5, LMO4, ATPAF2, CLSTN2,
ELSPBP1, TIAM2, GFOD1, GSTM3, MCM7, LASP1, SCARB1, TRPC4, SPRY4, TNFSF14, TCF7L1, BICC1, PCBD1, CASP3, CASP9, AKT2, IFNAR1, ACVR1B, SSTR1, FTO, RYBP, TMEM245, LSM1, RAX, GFRA2,
NBEA, GLUD1, UGT1A8, UGT1A9, ADIPOQ, MUC1, HOMER3, UQCRFS1, PPP1R9B, BTD, HMGCR, PLIN1, H2AC12, IKBKE, KITLG, FIGNL1, COBL, SEMA6C, SCN2A, NPPB, BABAM2, TSPOAP1, SLC26A6, EFNA5, ESS2,
GIP, PAICS, NPR1, EGFR, IMPDH2, JAG1, CHRNG, CHRND, CHRNE, USP25, ADAMTS4, ADAMTS1, PGBD1, MYO3A, SLC5A4, SLC6A8, NVL, HMGXB4, ERDA1, SPOCK3, GCLC, NYAP2, ALB, SELPLG, CYP11B1,
INHBA, TSHB, NCALD, AGTR2, CD4, BTAF1, DNAAF4, RYR3, DNM2, LDHA, LDHB, FOLR1, COL7A1, HRH1, COL4A2, COL4A1, GJA8, MBL2, AKAP6, AKAP9, SORT1, NRN1, ANGPT1, ATM, CES1,
TBX20, PKNOX1, FLG, SNRPN, PRKAG2, LIPC, LIPG, TBP, MRPS17P7, PPP2R5C, CAPN14, SYNJ1, PCDHA3, PTGFRN, MTNR1B, MTNR1A, GNAI2, GNAI1, GDA, PTPRT, PTPRD, PTPRO, TLE3, CACNA1G, PCDHB11,
TFPI, SLC25A14, IRF2, ITK, LCAT, BIK, PARK7, DMTF1, KIT, TNFRSF1B, VIM, PDE9A, DAP, PIK3CA, PPP4C, MAZ, TBL1Y, PAK2, PAK3, SMARCA2, CALCA, CALCB, GRB2, ING3, AMPH,
RERE, PRKCG, PRKCZ, RPL10, IL5, IL9, CENPC, PI4K2B, TLR9, TFEB, SSBP2, CYP11A1, GHRHR, SLAMF1, RUNX2, PLCB2, PLCB3, TBX3, PCBP3, LZTS1, SEMA3A, SEMA3B, SEMA3D, GLP2R, NDUFAB1,
OPCML, TOM1, SPARCL1, STK24, NELFCD, GABARAPL2, GMPS, CCR3, CCR5, CDKN2A, DHCR7, ATP2B3, ATP2B2, PTPRN2, AASDHPPT, IDE, ID2, CNTFR, TACR3, TACR2, PIK3CB, PCK1, SAA2, POR, AP3B1,
AP3B2, NUCB1, SOCS3, IL1R1, PTN, IGF1R, ARHGAP18, TAS1R1, TAS1R2, MGLL, HAL, GPR85, SLC35A5, ASIC2, SPA17, MYO18B, SOAT1, PTK2B, CNTN3, CNTN1, CNTN4, GPHN, DDX31, NDN, CBS,
VPS33B, TBC1D1, CCND2, INSIG2, TAF1C, HTR3D, HTR3E, ATP4B, ADORA2B, KCND2, KRTAP7-1, RASD2, SCP2, RAB38, DOK5, HSPA5, HSPA4, PPP2R2B, TTR, BDKRB1, BDKRB2, TAPBP, ADRB3, UGT1A10, ACSL4,
RGMA, DHFR, LPIN1, SLC1A5, SLC1A7, SLC2A3, PDC, FMOD, FMO3, FMO1, DPP4, STK39, STMN1, ELOVL6, DUSP4, MTF1, RHCG, GLP1R, SIM1, PEA15, MGAT4A, LDB2, CNNM2, PIP5K1B, SYNGAP1,
CAPN6, DLEU2, KIF13A, PI4KA, USP4, BMPR1B, ALDOA, ARX, CPS1, SELE, SELP

Gene set: psych
